Disease: split hand-foot malformation 4
Species: Xenopus tropicalis
Database: Alliance of Genome Resources disease annotations
Description: A split-hand/foot malformation that has material basis in heterozygous mutation in the TP63 gene on chromosome 3q28.
Identifier: DOID:0090023
Synonyms: SHFM4
Parent terms: is a autosomal dominant disease; is a split hand-foot malformation
Evidence codes: IEA electronic annotation

Associated genes (1):
- tp63 (tumor protein p63): implicated via orthology, IEA based on TP63 (Hsa)
